Organism: Homo sapiens
Source: Gene Ontology annotations
Aspect: biological process
Evidence codes: IDA direct assay; IEA electronic annotation; IMP mutant phenotype; ISS sequence or structural similarity

Genes annotated directly (16):
- BNIP3 (BCL2 interacting protein 3): involved in, IDA PMID:10891486
- CYB5R4 (cytochrome b5 reductase 4): involved in, IDA PMID:15131110
- DRD5 (dopamine receptor D5): involved in, IDA PMID:16352863
- GLS2 (glutaminase 2): acts upstream of or within, IMP PMID:20351271
- IFI6 (interferon alpha inducible protein 6): involved in, IMP PMID:29899394
- MPV17L (MPV17 mitochondrial inner membrane protein like): involved in, IDA PMID:16631601
- NDUFS3 (NADH:ubiquinone oxidoreductase core subunit S3): involved in, IMP PMID:16826196
- NDUFS4 (NADH:ubiquinone oxidoreductase subunit S4): involved in, IMP PMID:16870178; IEA
- NNT (nicotinamide nucleotide transhydrogenase): involved in, IMP PMID:22634753
- PDGFB (platelet derived growth factor subunit B): involved in, IMP PMID:17942966
- PLA2R1 (phospholipase A2 receptor 1): involved in, IDA PMID:19197340
- PMAIP1 (phorbol-12-myristate-13-acetate-induced protein 1): involved in, IDA PMID:14699081
- SESN1 (sestrin 1): involved in, IMP PMID:15105503
- SESN2 (sestrin 2): involved in, IMP PMID:15105503; IDA PMID:26612684
- SOD1 (superoxide dismutase 1): involved in, IDA PMID:24140062
- UCP2 (uncoupling protein 2): involved in, ISS; IEA

Genes annotated directly: involved in, IEA (5):
- NCF1B (neutrophil cytosolic factor 1B (pseudogene))
- NOX4 (NADPH oxidase 4)
- NCF1 (neutrophil cytosolic factor 1)
- NCF1C (neutrophil cytosolic factor 1C (pseudogene))
- PREX1 (phosphatidylinositol-3,4,5-trisphosphate dependent Rac exchange factor 1)

Further genes annotated to more specific terms (53):
DUOX1, SH3PXD2A, GPX1, ACOX1, PRDX5, CYBA, NOXA1, RAC2, PRDX4, HBA1, NOS2, TXN, PRDX1, DUOXA2, ATP7A, MAOB, HBB, PRDX3, CYBB, PRDX2, NOX5, TAFA4, PXDN, NOXO1, NCF2,
MB, NOX1, MT3, PARK7, CYGB, NCF4, APOA4, SLC1A1, EDN1, ALOX12, INAVA, DUOX2, TP53I3, SH3PXD2B, NOS3, PXDNL, NOX3, CCS, PRG3, NQO1, GPX3, SOD2, MPO, PRDX6, CAT,
RAC1, DUOXA1, SOD3

GO term: reactive oxygen species metabolic process
The chemical reactions and pathways involving a reactive oxygen species, any molecules or ions formed by the incomplete one-electron reduction of oxygen. They contribute to the microbicidal activity of phagocytes, regulation of signal transduction and gene expression, and the oxidative damage to biopolymers.
Identifier: GO:0072593
Synonyms: reactive oxygen species metabolism; ROS metabolic process
Parent terms: is a metabolic process
Child terms with annotated genes: superoxide metabolic process (41); hydrogen peroxide metabolic process (27); reactive oxygen species biosynthetic process (13)
